Organism: Homo sapiens
Source: miEAA, miRPathDB GO Biological process mature

microRNAs (2):
hsa-miR-130b-3p, hsa-miR-331-3p

microRNA set: positive regulation of viral budding via host ESCRT complex
